Gene list: Genital Diseases, Female
Species: Homo sapiens
Database: Harmonizome dataset HuGE Navigator Gene-Phenotype Associations
Set type: phenotype
Association: gene-phenotype associations by automated GWAS curation
Measurement: genetic association by text-mining

Genes (12):
CCR5, COMT, CYP1A1, FSHR, GSTM1, GSTP1, GSTT1, HFE, MBL2, MTHFR, TLR2, TLR4
